Organism: Homo sapiens
Source: Harmonizome dataset CCLE Cell Line Gene Expression Profiles
Set type: cell line
Association: gene-cell line associations by differential expression of gene across cell lines
Measurement: gene expression by microarray

High expression (237):
LINC00410, PSG3, SLC17A1, RELN, NPNT, CREB5, DCAF6, CLDN2, SLC17A3, KCNIP1, KCNJ13, KCNJ8, GAS2L3, ZNF148, GGTLC1, ACTR3C, PPM1B, KANSL1L, TIMD4, GALNT14, SLC17A2, CEP290, UXS1, ADAMTS9-AS1, PPP1R9A,
TLCD4, CDH16, ADORA1, EFNA5, BEND7, ABCC9, SULT1C4, NEDD4, FMNL2, LOC100130111, TINAG, TRIM38, LAMA3, SMARCAL1, PPP1R3B, SLC48A1, PXDNL, KL, SLC23A1, AGPAT4, AIG1, ZNF800, PIK3C3, PTPN14, HOGA1,
ZNF83, TMCC1, GFRA1, VCAN, INSYN2A, LAMB1, EPDR1, PSG1, HGD, LOC100507557, DYNC2LI1, NRCAM, MET, EIF4ENIF1, GOLM2, HNF1B, AFF1, SEMA6A, LOC401317, MAP3K21, AGPAT4-IT1, DNM2, STK16, SRGAP1, LOC100422737,
HTRA4, CFAP221, UBXN6, SLCO2A1, TK2, LRRC61, GLS, MPZL1, KRCC1, KCNK3, STAT1, BABAM2, DPY19L1P1, IMPA2, ECI1, RBPMS, LOC100130691, TBXAS1, ZC3HC1, UGT1A6, RBKS, PIGB, MPC2, SYTL3, EPHA7,
AK5, TBL1X, OGDHL, SLC60A2, RMND1, RETREG2, CCDC198, ACBD5, APP, KCNJ15, HINT1, GALNT9, TPCN1, RRAD, BET1, PARD3, PSAP, NXPE3, EFHB, RHEX, PDE11A, RWDD2A, EFCAB13, PSG11, DZANK1,
SLFN13, ABCC2, FN1, PTPN13, ASPH, MCTP1, CUL7, ADAP2, VPS41, UBA6, VSTM4, COL14A1, TNFAIP6, AKR1B1, ZBED10P, PAX2, MDGA2, FKBP10, OSBPL8, RGS17, AGPAT3, CFLAR, PRKN, EPB41L4A, SLC29A4,
PPP1R2C, FAM149A, SLC5A9, SLC3A1, GULP1, TBL1Y, ZBTB41, PLEKHA2, PTPRD, CALHM4, C5orf15, MRC2, ZFHX4, AKR1B10, DCDC2, IFRD1, LSMEM1, OGFRL1, PAM, TM4SF18, ATF2, DOCK4, HIPK2, SLC47A2, PNRC1,
ARSL, CXXC5, AHCYL1, CFLAR-AS1, KBTBD11, WDFY3, ASPM, HTR2B, PLXDC2, LRRC75B, HMOX1, DUSP13B, MGAT4B, BBS10, ZNF277, KCTD4, MSR1, PFN4, DSCAML1, BICC1, GTF2IRD1, DEFB1, RSPH14, CASK, PLEKHA5,
SGCE, GAL3ST1, CRYZ, ANXA4, ALDOA, ACMSD, RILPL1, POGLUT2, SMO, VAMP4, CIRSR, PPP2R2C, RASAL1, EPRS1, CP, KCP, SYT13, ENPEP, ZNF546, PEX6, GNPTG, SEC24A, ELFN1, GPR34, CD300LD-AS1,
ANKIB1, ABCC3, SLC12A8, RBCK1, ABI2, PPIL3, FBXW4, CDHR1, ANKRD30BL, TRIM59, PCMTD1, COBLL1

Low expression (245):
PDE6H, SLC25A33, SPOUT1, SCPEP1, SRSF5, EFHC2, RRP8, FBXO33, NCBP3, KLHL25, HTR1F, MACO1, TMC1, RPP14, PPP1R8, ASB15, KRT12, TOR2A, SLIRP, TEKT3, CAMSAP1, PGBD3, FHIP1B, ARPC5L, LOC100129476,
CDK9, ARFIP2, CRHBP, ABHD14A, LDLR, LINC00852, ZNF662, ZNF266, OSGEP, C12orf43, TOP3A, RNF183, C9orf78, SLC27A4, PDCL, SSNA1, DUSP21, CCDC126, C1QTNF12, ETNPPL, ERICH3, LINC02905, RPGR, HMGB3, NME3,
MED27, IPPK, MRPL52, FAM234B, BRPF1, NUP188, MRPL50, ADA2, MATCAP1, SESN1, ASB6, REXO4, GPD1L, MPHOSPH6, KRT20, GPR37L1, FRG2C, VBP1, UBP1, KDM1A, CSTF2, CDC42, TRBV7-8, RCC2, OGG1,
INIP, ANKRD13A, SURF2, PRORP, RBM6, YTHDF2, SHQ1, MXRA5, WDR5, MIGA2, CCDC184, CRYBB2, SRY, SLC25A51, PSMA6, ENPP6, TRMO, PDHB, FNDC1, CALM1, ATPAF2, GPCPD1, ATG4A, ANAPC2, STPG1,
MRPL20, OOEP, CPB2, IL20, SNHG15, SLC25A14, ENKD1, PICSAR, ATP5MJ, KRTAP3-3, SCT, MOG, ZSCAN1, PMPCA, NCBP1, SEC61B, GTF3C5, ZNF649, FTSJ1, RFXAP, CBLN1, DLK1, RC3H2, NTMT1, TRUB2,
PRPF4, MARK3, HDAC5, LINC00525, CEP78, PSMB7, ZNF436, PSMD6, STAT5B, DOLPP1, PPP6C, RFK, NOC2L, GPR87, MAGI1-IT1, DCXR, OSCAR, LRRC39, KDM2B, SRCAP, SLC38A9, HIF1A, MAPK1IP1L, SMCO1, ISM2,
SNRNP40, ANKFY1, SLC29A3, ARID5B, GABPB1, MOSPD1, NCOA3, ABHD13, SLC5A10, ZDHHC20, ITGB1BP2, PABIR1, TMCO2, MAB21L2, IRF8, MRTO4, DPYS, CNIH1, DIPK2B, QRICH1, RABGGTA, ZNF471, GPATCH3, MRPL57, RAD54L2,
GLRX5, MROH1, ZDHHC3, C8orf76, WDR20, CCDC85C, ZNF207, PRAC1, ACSBG1, VAMP7, SOWAHA, EXOSC3, GPR83, TOM1L2, VCP, UPF3B, SNAPC4, PPP4R3A, MAMDC4, FASTKD5, ITLN1, SREK1, CUL3, CORO6, NUBP1,
ATP6V1G1, EYA2, CLRN3, TSTD2, KISS1R, DCTN3, ADCK1, OR2B6, RBM18, SLC4A8, SPACA1, TEX2, LAG3, SPRING1, TIMM10B, FOXE3, STMN1, TFDP1, GORASP1, LINC02878, ECM2, MRPL17, BRK1, PRAF2, HSD17B10,
TMEM39B, DNASE2, ARL11, MPRIP, SNORA61, PPP2R3C, C11orf21, ZNF594, B3GNT6, AURKAIP1, VCPIP1, HUWE1, LRR1, LOC729296, SMAP2, AGGF1, DFFB, EIF2S1, SIVA1, GCH1

Gene set: VMRCRCZ
Human renal carcinoma cell line. (BRENDA Tissue and Enzyme Source Ontology, BTO_0003715)
